Pathway: hawkinsinuria pathway
Species: Rattus norvegicus
Database: Rat Genome Database Pathway Ontology annotations
Description: An autosomal dominant condition resulting from alterations in amino acid metabolism due to defects in the 4-hydroxyphenylpyruvate dioxygenase (HPD) gene.
Identifier: PW:0002380
Synonyms: hawkinsinuria disease pathway
Parent terms: is a inborn error of amino acid metabolism pathway
Evidence codes: ISO sequence orthology

Genes annotated directly: ISO from SMPDB (17):
Tat, Mif, Hgd, Fah, Haao, Dbh, Maoa, Dct, Got1, Tyr, Aoc1, Ddc, Pnmt, Comt, Hpd, Aldh3a1, Gstz1
